Organism: Xenopus laevis
Source: Alliance of Genome Resources disease annotations
Evidence codes: IEA electronic annotation

Associated genes (5):
- mfrp.L (membrane frizzled-related protein L homeolog): implicated via orthology, IEA based on MFRP (Hsa)
- myrf.L (myelin regulatory factor L homeolog): implicated via orthology, IEA based on MYRF (Hsa)
- myrf.S (myelin regulatory factor S homeolog): implicated via orthology, IEA based on MYRF (Hsa)
- nog.L (noggin L homeolog): implicated via orthology, IEA based on NOG (Hsa)
- nog.S (noggin S homeolog): implicated via orthology, IEA based on NOG (Hsa)

Further genes annotated to more specific terms (11):
mafb.L, chn1.S, foxl2.L, bmp4.S, sall4.L, colec11.L, chn1.L, bmp4.L, foxl2.S, mafb.S, sall4.S

Disease: hyperopia
A refractive error that is characterized by rays of light entering the eye parallel to the optic axis are brought to a focus behind the retina, as a result of the eyeball being too short from front to back.
Identifier: DOID:9834
Synonyms: far-sightedness; farsightedness; hypermetropia
Parent terms: is a refractive error
Child terms with annotated genes: tarsal-carpal coalition syndrome (2); strabismus (11)
